Vogt-Koyanagi-Harada disease
Danio rerio, Alliance of Genome Resources disease annotations

An autoimmune disease that is caused by T helper cell mediated autoimmune attack of melanocytes resulting in inflammation of the inside of the eye, whitening of hair, skin pigment loss, and meningitis.

Identifier: DOID:12297
Synonyms: Harada's disease; uveomeningoencephalitic syndrome; uveomeningoencephalitides; Uveomeningoencephalitis; VKH Syndrome; VKH Syndrome (Vogt Koyanagi Harada)
Parent terms: is a autoimmune disease of skin and connective tissue; is a uveitis; is a syndrome; is a autoimmune disease of the nervous system
Evidence codes: IEA electronic annotation

Associated genes (15):
- mhc2dbb (major histocompatibility complex class II DBB gene): implicated via orthology, IEA based on HLA-DQB1 (Hsa), HLA-DRB1 (Hsa)
- mhc2dgb (major histocompatibility complex class II DGB gene): implicated via orthology, IEA based on HLA-DQB1 (Hsa), HLA-DRB1 (Hsa)
- tnfa (tumor necrosis factor a (TNF superfamily, member 2)): marker via orthology, IEA based on TNF (Hsa)
- mhc2dga (major histocompatibility complex class II DGA gene): implicated via orthology, IEA based on HLA-DQA1 (Hsa)
- ifng1r (interferon gamma related): marker via orthology, IEA based on IFNG (Hsa)
- itgb2 (integrin subunit beta 2): marker via orthology, IEA based on ITGB2 (Hsa)
- stat4 (signal transducer and activator of transcription 4): implicated via orthology, IEA based on STAT4 (Hsa)
- si:busm1-194e12.8 (si:busm1-194e12.8): implicated via orthology, IEA based on HLA-DQA1 (Hsa)
- mhc2dcb (major histocompatibility complex class II DCB gene): implicated via orthology, IEA based on HLA-DQB1 (Hsa), HLA-DRB1 (Hsa)
- ifng1 (interferon gamma 1): marker via orthology, IEA based on IFNG (Hsa)
- mhc2dab (major histocompatibility complex class II DAB gene): implicated via orthology, IEA based on HLA-DQB1 (Hsa), HLA-DRB1 (Hsa)
- zgc:123107 (zgc:123107): implicated via orthology, IEA based on HLA-DQA1 (Hsa)
- mhc2daa (major histocompatibility complex class II DAA gene): implicated via orthology, IEA based on HLA-DQA1 (Hsa)
- tnfb (tumor necrosis factor b (TNF superfamily, member 2)): marker via orthology, IEA based on TNF (Hsa)
- mhc2d8.45b1 (major histocompatibility complex class II d8.45b1): implicated via orthology, IEA based on HLA-DQB1 (Hsa), HLA-DRB1 (Hsa)
